PD147956
Homo sapiens, Probes & Drugs

Targets (7):
- ABL1 (ABL proto-oncogene 1, non-receptor tyrosine kinase): biochemical pActivity 7.84
- ALDH1A1 (aldehyde dehydrogenase 1 family member A1): biochemical pActivity 4.8
- AMPC: biochemical pActivity 5.5
- HSD17B10 (hydroxysteroid 17-beta dehydrogenase 10): biochemical pActivity 4.5
- MAPK10 (mitogen-activated protein kinase 10): biochemical pActivity 5.74
- NSD2 (nuclear receptor binding SET domain protein 2): biochemical pActivity 6.45
- RIN1 (Ras and Rab interactor 1): biochemical pActivity 7.84
